GO term: negative regulation of retrograde protein transport, ER to cytosol
Species: Homo sapiens
Database: Gene Ontology annotations
Description: Any process that stops, prevents or reduces the frequency, rate or extent of retrograde protein transport, ER to cytosol.
Identifier: GO:1904153
Synonyms: down regulation of protein dislocation from ER; down regulation of retrograde protein transport, endoplasmic reticulum to cytosol; down regulation of retrograde protein transport, ER to cytosol; down-regulation of protein dislocation from ER; down-regulation of retrograde protein transport, endoplasmic reticulum to cytosol; down-regulation of retrograde protein transport, ER to cytosol
Parent terms: is a negative regulation of protein transport; is a regulation of retrograde protein transport, ER to cytosol
Regulates: negatively regulates retrograde protein transport, ER to cytosol
Aspect: biological process
Evidence codes: IBA biological aspect of ancestor; IMP mutant phenotype

Genes annotated directly (9):
- UBAC2 (UBA domain containing 2): involved in, IMP PMID:25660456
- ERLEC1 (endoplasmic reticulum lectin 1): involved in, IMP PMID:25660456
- DERL2 (derlin 2): involved in, IMP PMID:25660456
- OS9 (OS9 endoplasmic reticulum lectin): involved in, IMP PMID:25660456
- DERL3 (derlin 3): involved in, IMP PMID:25660456
- SVIP (small VCP interacting protein): involved in, IMP PMID:25660456; IBA
- YOD1 (YOD1 deubiquitinase): involved in, IMP PMID:24068323
- UBE2J1 (ubiquitin conjugating enzyme E2 J1): involved in, IMP PMID:25660456
- UBE2G2 (ubiquitin conjugating enzyme E2 G2): involved in, IMP PMID:25660456
